bronchiectasis 3
Homo sapiens, Alliance of Genome Resources disease annotations

A bronchiectasis that has material basis in mutation in the gene encoding the gamma subunit of the epithelial sodium channel.

Identifier: DOID:0080528
Synonyms: BESC3; bronchiectasis with or without elevated sweat chloride 3
Parent terms: is a autosomal dominant disease; is a bronchiectasis
Evidence codes: IAGP association of genotype and phenotype

Associated genes (1):
- SCNN1G (sodium channel epithelial 1 subunit gamma): implicated, IAGP
